GO term: translation initiation factor binding
Species: Bos taurus
Database: Gene Ontology annotations
Description: Binding to a translation initiation factor, any polypeptide factor involved in the initiation of ribosome-mediated translation.
Identifier: GO:0031369
Parent terms: is a protein binding
Child terms with annotated genes: eukaryotic initiation factor 4E binding (7); eukaryotic initiation factor 4G binding (1); eukaryotic initiation factor eIF2 binding (3)
Aspect: molecular function
Evidence codes: IBA biological aspect of ancestor; IEA electronic annotation; ISS sequence or structural similarity

Genes annotated directly (6):
- DAPL1 (death associated protein like 1): enables, ISS
- EIF2B5 (eukaryotic translation initiation factor 2B subunit epsilon): enables, IEA; IBA
- EIF2S2 (eukaryotic translation initiation factor 2 subunit beta): enables, IBA
- EIF3F (eukaryotic translation initiation factor 3 subunit F): enables, IEA; IBA
- GLE1 (GLE1 RNA export mediator): enables, IBA
- POLR2D (RNA polymerase II subunit D): enables, IBA

Genes annotated directly: enables, IEA (5):
- EIF3B (eukaryotic translation initiation factor 3 subunit B)
- EIF3CL (eukaryotic translation initiation factor 3, subunit C-like)
- LARP1 (La ribonucleoprotein 1, translational regulator)
- TRIM32 (tripartite motif containing 32)
- ZPR1 (ZPR1 zinc finger)

Further genes annotated to more specific terms (10):
- C14H8orf88 (chromosome 14 C8orf88 homolog)
- EIF4EBP1 (eukaryotic translation initiation factor 4E binding protein 1)
- EIF4EBP3 (eukaryotic translation initiation factor 4E binding protein 3)
- PPP1R15B (protein phosphatase 1 regulatory subunit 15B)
- EIF4E (eukaryotic translation initiation factor 4E)
- EIF4G1 (eukaryotic translation initiation factor 4 gamma 1)
- EIF5 (eukaryotic translation initiation factor 5)
- EIF4EBP2 (eukaryotic translation initiation factor 4E binding protein 2)
- ANGEL1 (angel homolog 1)
- PPP1R15A (protein phosphatase 1 regulatory subunit 15A)
